Disease: MELAS syndrome
Species: Xenopus tropicalis
Database: Alliance of Genome Resources disease annotations
Description: A mitochondrial encephalomyopathy that is characterized by mitochondrial myopathy, encephalopathy, lactic acidosis, and stroke-like episodes, has symptom myalgia, motor weakness, headaches, seizures, and stroke-like episodes with acute hemiparesis and severe headaches, and develops_from mutation in mitochondrial genes including MT-TL1, which encodes tRNA proteins.
Identifier: DOID:3687
Synonyms: JUVENILE MYOPATHY, ENCEPHALOPATHY, LACTIC ACIDOSIS AND STROKE; MELAS; mitochondrial encephalomyopathy, lactic acidosis, and stroke-like episodes; Mitochondrial Myopathy, Encephalopathy, Lactic Acidosis, And Stroke-Like Episodes; mitochondrial myopathy-encephalopathy-lactic acidosis-stroke; mitochondrial myopathy, lactic acidosis, stroke-like episode
Parent terms: is a brain small vessel disease; is a syndrome; is a mitochondrial encephalomyopathy; is a Metabolic Brain Diseases, Inborn
Evidence codes: IEA electronic annotation

Associated genes (1):
- mrm2 (mitochondrial rRNA methyltransferase 2): implicated via orthology, IEA based on MRM2 (Sce)
